Organism: Homo sapiens
Source: miEAA, miRPathDB WikiPathways mature

microRNAs (3):
hsa-miR-148a-5p, hsa-miR-3914, hsa-miR-451a

microRNA set: Sleep regulation
